# chemical compound accumulation: increased (ADP-D-ribose)

Organism: Saccharomyces cerevisiae S288C
Source: Saccharomyces Genome Database phenotype annotations

Genes whose perturbation gives this phenotype (1):
- YSA1 (ADP-ribose diphosphatase): null, classical genetics, 50% increase relative to wildtype PMID:19251690

Parent terms: is a chemical compound accumulation: increased
